Dermatan sulfate excretion in urine
Homo sapiens, Human Phenotype Ontology gene annotations

An increased concentration of dermatan sulfate in the urine.

Identifier: HP:0008301
Synonyms: Dermatan sulphate excretion in urine
Parent terms: is a Mucopolysacchariduria

Genes with this phenotype in their diseases (5):
- ARSB (arylsulfatase B): mucopolysaccharidosis type 6 (OMIM:253200)
- ARSK (arylsulfatase family member K): mucopolysaccharidosis, type 10 (OMIM:619698, 4/4)
- GUSB (glucuronidase beta): mucopolysaccharidosis type 7 (OMIM:253220)
- IDS (iduronate 2-sulfatase): mucopolysaccharidosis type 2 (OMIM:309900)
- IDUA (alpha-L-iduronidase): Hurler syndrome (OMIM:607014, 1/1); Hurler-Scheie syndrome (OMIM:607015, 1/1)
